GO term: thiamine biosynthetic process
Species: Saccharomyces cerevisiae S288C
Database: Gene Ontology annotations
Description: The chemical reactions and pathways resulting in the formation of thiamine (vitamin B1), a water soluble vitamin present in fresh vegetables and meats, especially liver.
Identifier: GO:0009228
Synonyms: thiamin anabolism; thiamin biosynthetic process; thiamine biosynthesis; thiamine formation; thiamine synthesis; vitamin B1 biosynthesis
Parent terms: is a thiamine metabolic process; is a primary alcohol biosynthetic process; is a thiamine-containing compound biosynthetic process
Child terms with annotated genes: thiamine salvage (1)
Aspect: biological process
Evidence codes: IBA biological aspect of ancestor; IDA direct assay; IEA electronic annotation; IEP expression pattern; IGI genetic interaction; IMP mutant phenotype; RCA reviewed computational analysis

Genes annotated directly (13):
- PHO3 (acid phosphatase PHO3): involved in, RCA
- SNZ2 (pyridoxine biosynthesis protein SNZ2): involved in, IGI with SNZ3 PMID:30498136
- SNZ3 (pyridoxine biosynthesis protein SNZ3): involved in, IGI with SNZ2 PMID:30498136
- THI11 (4-amino-5-hydroxymethyl-2-methylpyrimidine phosphate synthase): involved in, IGI with THI5 PMID:12777485; IGI with THI13 PMID:12777485; IGI with THI12 PMID:12777485; IEA; 1 more
- THI12 (4-amino-5-hydroxymethyl-2-methylpyrimidine phosphate synthase): involved in, IGI with THI5 PMID:12777485; IGI with THI13 PMID:12777485; IGI with THI11 PMID:12777485; IEA; 1 more
- THI13 (4-amino-5-hydroxymethyl-2-methylpyrimidine phosphate synthase): involved in, IGI with THI5 PMID:12777485; IGI with THI11 PMID:12777485; IGI with THI12 PMID:12777485; IEA; 2 more
- THI20 (trifunctional hydroxymethylpyrimidine kinase/phosphomethylpyrimidine kinase/thiaminase): involved in, IMP PMID:10383756; IEA; IBA; RCA
- THI21 (bifunctional hydroxymethylpyrimidine kinase/phosphomethylpyrimidine kinase): involved in, IGI with THI20 PMID:10383756; IEA; IBA; RCA
- THI22 (putative phosphomethylpyrimidine kinase): involved in, IEP PMID:10383756; IEA; IBA
- THI4 (thiamine thiazole synthase): involved in, IMP PMID:7941734; IEA; RCA
- THI5 (4-amino-5-hydroxymethyl-2-methylpyrimidine phosphate synthase): involved in, IGI with THI13 PMID:12777485; IGI with THI11 PMID:12777485; IGI with THI12 PMID:12777485; IDA PMID:23048037; 2 more
- THI6 (bifunctional hydroxyethylthiazole kinase/thiamine-phosphate diphosphorylase): involved in, IMP PMID:7982968; IEA; IBA; RCA
- THI80 (thiamine diphosphokinase): involved in, RCA
